# membrane repolarization during SA node cell action potential

Organism: Homo sapiens
Source: Gene Ontology annotations
Aspect: biological process
Evidence codes: IMP mutant phenotype; TAS traceable author statement

The process in which an SA node cardiac muscle cell membrane potential changes in the direction from the positive membrane potential at the peak of the action potential towards the negative resting potential.

Genes annotated directly (1):
- KCNA5 (potassium voltage-gated channel subfamily A member 5): involved in, TAS PMID:10820151; IMP PMID:19343045

Identifier: GO:0086052
Synonyms: membrane repolarization involved in regulation of SA node cardiac muscle cell action potential; membrane repolarization involved in regulation of SAN cardiac muscle cell action potential; membrane repolarization involved in regulation of sinoatrial node cardiac muscle cell action potential
Parent terms: is a membrane repolarization during cardiac muscle cell action potential; part of SA node cell action potential
